Gene set: developmental process (part 1 of 2)
Species: Homo sapiens
Database: Harmonizome dataset GO Biological Process Annotations 2015
Description: A biological process whose specific outcome is the progression of an integrated living unit: an anatomical structure (which may be a subcellular structure, cell, tissue, or organ), or organism over time from an initial condition to a later condition. (Gene Ontology, GO_0032502)
Link: http://amigo.geneontology.org/amigo/term/GO:0032502
Set type: biological process

Genes (4467):
FGF22, PDE6C, LZTR1, SOX10, DDX5, SFMBT1, CCK, ODC1, RNF114, CARM1, E2F4, FOXO1, STMN1, SUCO, NGRN, MIF, ASCL4, FZD9, BFSP2, PACRG, MEI4, C5AR1, SEC63, VLDLR, FHL1,
TRNP1, NCAN, TCAF2, HMX2, NHLH1, COPS3, SMAD6, SAV1, MRC2, HAND2, GBA1, GRB2, PLPP3, LATS1, GRIN3A, POMT1, CTBP2, VAX1, POLR2E, HMOX1, HMX3, TBC1D32, DAB1, ATN1, TK1,
INKA1, RELB, TNMD, LUZP1, RPS15, IL6R, TTLL7, PLCZ1, EVX2, ASXL1, ATF5, CSPG5, PMCH, CD79A, WDR18, WFIKKN2, CDKN1A, CRTAC1, APAF1, KCNK3, CBFA2T2, CADM2, ASAH1, FANCA, CYLC1,
KRT13, STRA6, PTPN11, VEGFD, SSX2IP, SOHLH1, MC2R, ZBTB24, HOXC11, COPS2, APOA2, ECM1, SPP2, CBLN1, KRT3, PTGDR, TMEM91, NFATC4, GPX4, CHAD, KCNA2, CALB1, CXCR5, NRL, RB1CC1,
NEURL1, CDK13, CD4, MAPK9, UTRN, HOXA5, VEGFC, IL1RAPL1, GLMN, AK8, SLC9A1, ARNT2, MAP2K6, BAAT, IGFBP4, KLK7, RACK1, GAS6, FAP, FSCN2, SLC38A10, PRKDC, PLXND1, GATM, UTP11,
PCOLCE, RNF17, ZC3H12A, ECSIT, LIF, ARHGEF7, SCN9A, TP53BP2, MAX, GJA1, CHEK2, GNG12, MESP1, TMEM198, ETV6, ADM, ERAP1, MAGI2, PKD1, ALS2, IL3, RHOH, GJA8, NLRP14, CEBPE,
ING2, NF1, AK2, COL1A1, NLGN1, NASP, UCP1, AQP11, LOX, SCRIB, BCCIP, NGF, PDPN, FCRLA, NUBPL, GIGYF2, CSDE1, FOXB2, GPM6A, E2F8, CKB, COQ7, ANGPT4, CPLANE2, HDAC1,
EZR, SNCA, SPRY2, ILDR2, IGFBP5, MYO6, CDK5RAP1, LOXL3, ZNF689, GGN, LHX6, CHM, YES1, TGFB1I1, EID2, PFDN5, ACSL4, TPD52, AKIP1, ARG2, ALKBH5, JARID2, CYP27B1, PTK2B, OGDH,
HOXC4, RASGRP4, KRT18, MED24, CREB5, MYLK, ADORA1, CNN3, CYP11A1, PCP4, WWOX, PDE4D, PAPSS2, CCL21, LHX3, EFNA2, TGM2, TSSK2, DSG2, DAZ3, NTN4, TBCE, HYAL3, AFG3L2, CFDP1,
CREB3L2, CFAP74, LRRC8C, ZMYM6, LY6D, GSTA1, WNT6, TYRP1, CNMD, SERPINF2, IHH, FGF17, PDGFB, CASP5, ADAMTS1, KLF15, TCF12, POU4F1, ZNF267, MTPN, ZGLP1, RAX, MUSK, SMARCD3, CEP164,
HRH2, ITGB1, ABLIM1, PDCL3, NTNG1, NRN1L, PCGF2, PRRC2C, SPRED1, NRG1, EZH1, BOK, PKD1L3, ALAS2, SLITRK4, CSNK1A1L, HMX1, PRSS42P, ZNF385A, PLPPR1, LIN28A, NPNT, NR1D1, LCE1D, GFRA3,
DUSP22, STAT6, ZIC2, USP13, NUDT7, FOXA3, PDCD10, FSTL3, SPR, KAT2A, CRYGA, CDK4, CAPZA3, EPHB3, ANO6, PIK3CG, TENM3, FOXD3, ACIN1, PDE1B, LYN, FOXL1, WNT2, GRIP1, EBP,
SLIT1, DCX, KIAA0586, CLEC3A, ADIPOR2, AIDA, ELL3, BCL3, CFC1, TRAPPC4, ATF2, SACK1H, CXCL13, BRCA1, CTSZ, PNPLA6, TYR, CFC1B, TEX11, FRK, NPAS1, KDM1B, MCAM, CILK1, SRD5A2,
SPTBN2, ATP6V1D, MRPL40, MLH1, UPK1B, SPP1, CYP1B1, CBY1, ODAD2, EYA2, DAZ4, GAB3, CMKLR1, SH2B3, GFAP, FOXF2, PSEN1, FMR1, WNT7B, GFY, TBX3, CEMIP2, DKKL1, KALRN, MYH7,
FBXW4, PRDM8, SS18L1, CHRDL2, TCFL5, MIP, RAPGEF2, NFAM1, CPQ, PFN1, PCDH1, SLIRP, HS6ST1, AGPAT5, CXCR2, FOXN4, AMTN, SEMA6A, PRICKLE1, CREBBP, TAPT1, IER3, G2E3, EVI5, EPHA5,
PTBP3, SLC8A3, SPIC, ACE, RPS3A, PRDX4, COL2A1, SUPT20H, ARID1B, ZC4H2, VSX2, RFX3, GAB1, IL1B, BST2, TGFBR1, GSTA2, ADRB3, CIMAP1A, IRX3, CTNND1, AVPR1A, F2, WDR5, CLN5,
DRD2, BCAN, YWHAQ, FBL, ELN, EYA4, HSD17B3, PCDHA7, DMBT1, GAA, GATA4, RPS11, NLGN4X, PTPRD, HESX1, SLIT2, BLK, PCID2, TACSTD2, IFNA6, ZFAT, CCM2, SIAH3, ETS2, CNTN6,
AGGF1, FIGNL1, CIT, TMEM190, MKKS, LATS2, SPRR2B, ZPBP2, TLX3, CLDN3, MPO, DHCR7, CYP26A1, GNB1, MYCBP2, CBFA2T3, DEUP1, OLFM1, KMT2E, TBCCD1, BDH2, FEZF1, SSTR3, ARHGEF28, SPEF2,
DHX9, GATA3, IREB2, SEZ6L, TMOD3, ZBTB7A, RPE65, EHMT1, SPO11, AKR1C2, HNF4G, HOXB1, VPS52, CAD, FOXP3, CCL19, VEZF1, SYCP2, ATRNL1, C1QTNF3, ACVRL1, FGF10, TNFAIP1, PHB1, HOXB8,
CARMIL2, RPL10A, MAB21L1, ARID4A, GPC1, PRLH, ELAVL3, NNAT, LEPR, EN1, KRT17, ARHGDIB, MNAT1, CEBPB, GRHL1, CNGA3, CRIP1, IRX4, SLITRK2, SIX5, NEK1, ZMYND10, SECTM1, CCNF, GADD45G,
PLOD1, DIS3L2, HMGB3, MATN3, TIMP2, PFKFB3, TSPY2, IFNK, NKX2-8, TFEB, LEMD2, SLC12A6, PTK2, TNFAIP2, BCOR, RAN, SLC1A2, ATRX, ERVFRD-1, PAPPA, PTPRC, ADGRB2, SLC4A7, SGCA, CHRND,
TOP2B, FAIM2, ARHGAP35, GNAO1, FLT4, MED30, RAI2, SOD1, SYPL2, TFAP2B, GRK2, MAP3K3, TSHZ3, MYO1E, CA10, FOXE3, JMJD6, EREG, G6PD, MYL2, PDGFRA, CNOT2, SPTA1, DAB2IP, DMRT2,
WDR77, ALPL, NAV2, ADAM17, SGCD, BCL2L1, TCOF1, RXRA, TLE2, ADAMTS9, TMEM138, COL3A1, SIRT2, FLVCR1, RDH14, BICC1, PPP1R16B, HECTD1, NSRP1, RELA, FYN, TRIP11, OTX1, HYAL2, TEX15,
SPART, CCDC28B, MYO9B, PAPPA2, SCLT1, PHB2, DNAJA3, CRELD1, ASXL2, HES7, ATRAID, GLIS2, SPATA31A3, EFNA4, ALDH3A2, KLF10, KDM7A, UNC45A, PCNA, SPATA24, ETNK2, MBD5, UBE2A, IL4, USH1C,
E2F5, TPP1, ALK, ODAM, PRLR, ANXA7, CATSPER4, PHF10, DLG1, HRAS, ALDH1A3, MERTK, ACKR2, NEUROD1, GIP, COL24A1, CEP57, AGO2, BCL11B, ALPK3, PHEX, GNG8, FOXS1, ITGB7, MAEL,
GPM6B, DOK5, RPS4Y1, VASH1, GNAQ, ANP32B, SETD1A, FOXK1, FBXO45, ELK3, POLR2J, DUSP6, RBM45, CEBPG, ACAT1, ST8SIA2, SFN, UTF1, HOXA7, ZFP41, HOXD10, ADGRF5, HES4, SSTR2, CUL7,
FGFR4, MTSS1, COL5A2, LHX2, NKX2-3, WIF1, CDKL3, DDX20, CASP14, MAF, CALR3, GAS7, PSD4, INSC, ABCA12, ANKS1A, MMP24, AREG, HTN3, TIMELESS, PCDHA10, PARVA, SREBF1, ROBO4, PEAK1,
HOXB4, LFNG, HHIP, SOX18, PGAP1, ALDOC, DOP1B, DLG4, KLF6, DAPL1, MYO7A, ACTR3, RCAN3, DOC2A, MAP3K1, EPO, SRI, WNT1, LCE2D, HIC1, FSHR, EML1, SCT, TSSK3, CDH11,
FOXD4, NPHP1, SIDT2, UBE2B, KCNAB2, IL11, SUMO1, MED10, PKNOX1, LINGO1, WDR74, KASH5, PANK2, MEIS1, ALDH6A1, MSL3, NUP210L, STEAP4, SLITRK6, SMARCA2, TMIE, IFT43, TRIM54, NKX6-1, PRRX1,
FZD1, WFIKKN1, POFUT2, ULK1, ADAMTS18, SPATA22, CPNE6, COL9A1, FARP1, GALNTL5, UFD1, SETSIP, NOTCH1, STRBP, NUPR1, FBF1, UTP25, TPI1, SETDB1, GATAD2A, ALX4, KIRREL3, POLR2D, NSMCE2, CRYGB,
OBSCN, TREH, RNF2, TERT, BMP8B, ERBB3, PAK3, SDC2, TMEM79, MMP11, FTO, SHROOM2, KMT2D, PLXNA1, THBS1, SLC40A1, INSR, ADAM15, AMER2, MNS1, BRAF, PDLIM3, PHF8, TST, CSRNP1,
LSM14B, SNX19, BID, RHBDD1, NINJ2, FOXQ1, ZBTB1, ESRRB, RFX6, RUNX3, STRN, UNC13B, SDCCAG8, KLF1, EIF2B4, SRA1, NSDHL, LGALS3, MREG, ADIPOQ, NCMAP, GABRG2, ESR1, PKHD1, PLCD1,
LCE3C, FOXC1, TDRD6, LCE1E, KLK6, CREBL2, BATF, APC, FKBP8, HOXD1, CRH, IVL, ADRA1A, PLXNB2, CENPE, TMEM126A, AXIN2, PRKD1, SCO2, LRG1, P3H1, BTF3, NTRK1, KCNQ4, RAP1A,
TMEM106B, M1AP, CDK5R2, NIF3L1, EIF2AK3, RSPO3, CELSR3, ASB1, CA9, FOXF1, CFAP410, SH3PXD2A, ANGPT2, ADIG, PIP5K1A, MAFF, HMGCS1, SPATA31E1, MBTD1, SPATA31D3, EBF1, ROS1, NXN, CRYBA2, AFF2,
ANGPT1, DLG5, TRIML1, EDIL3, TANC1, FBXO5, NRP2, ATOH7, TDG, HAS2, STK40, PCSK4, TLE1, PADI2, VAMP5, CDH2, GHRL, CBR1, ITGB6, POMK, COX6B1, GATA1, OTULIN, DNAAF3, C5,
AGTR1, NHLH2, PIH1D1, OLIG1, LIAS, TRIM32, EDN1, ONECUT2, RARG, RRBP1, SRSF4, CTC1, HOXD9, ELL, DLC1, CYP7B1, POLR2H, BNIP2, SLC26A3, ZHX1, PDCD6, ALDH5A1, HYAL1, BMPR1B, MED28,
HNRNPH3, PAX6, CXCL8, PSD2, RING1, DPY19L2, NMUR2, PAX1, GJA4, SHROOM3, LHX4, MBNL1, NRN1, CCSAP, ASPN, RBM47, IGF1R, PDILT, KCNJ8, TET2, KIF20B, PLXDC2, LCE3D, HHEX, PIK3R6,
VWF, CDK5RAP2, LORICRIN, NANOS3, MLPH, SPACA1, PLP1, ATXN2, FBN2, HAND1, PRKRA, IL25, CREM, NFIX, KCNQ1, CATSPER3, SHANK3, LAMC1, CEP126, PRKX, SLC35D1, GLI3, TMEM67, STXBP1, CHSY1,
HOMER1, CRABP2, RETN, INHBC, EIF4A3, ADAM12, PPARGC1B, NOTO, WNK4, HPCA, TTC21B, TMC1, SLFN5, CDKL1, CCKBR, MYOD1, TP73, TSG101, FECH, AZI2, CDKN2A, BNC1, WASF3, MYH9, TEX19,
LEF1, RAMP1, DSCAML1, TTN, VAV2, SOX13, APOLD1, BDNF, FGFR1, SGPL1, EVL, SOX17, DRC7, NBN, IL7R, OBSL1, KIF27, FGF5, RYK, IGSF9, SH3GL1, VANGL1, KCNK9, VDR, LCE2A,
COL8A2, OMP, HELLS, AKR1C3, TRERF1, WT1, MMUT, FOXD4L5, STAT1, ALX1, SHANK1, MRAS, NR2F1, CDH5, HSPG2, DYNC2H1, IL15, MIGA2, TTLL5, DNAJC19, RAD21L1, SPATA25, UHRF2, RFX8, CRYBA4,
CTNND2, HOXD3, SNRNP200, BTG4, ACER1, GGNBP2, PCSK5, SART3, ULK4, TRIM72, PEG10, LTBP4, SMAD9, HTT, GRIN1, CTDNEP1, EPHA8, CRB1, HNRNPC, DLX5, SLCO4C1, TMOD2, NF2, AHR, CNN2,
LAMA5, SPRR3, F7, DUOX2, IGSF10, POGLUT1, POLR2K, ATAT1, DHTKD1, GDF7, HOXC6, RBFOX2, ATP6V0D1, ZNF3, SOX1, ERC1, PCDHB2, MCOLN3, TAGLN, DCSTAMP, AMER1, TNS3, SLC2A14, TDRD7, CECR2,
SPI1, POLR2L, GSTK1, ARG1, LSAMP, TENT2, GSTM3, MYL11, BECN1, POU1F1, CDKL2, KY, USP22, TM4SF4, PLCL2, TAGLN2, RNF151, TGFBI, PROK1, HSD17B1, SPRR2F, BCHE, FANCC, PLAC1, ADAMTS2,
TLX2, SPINK5, TCTN2, RARRES2, APH1A, CBX7, ZMYND15, DND1, ZEB1, PTPRB, QKI, COL5A1, RACGAP1, NCOA4, SLC9C1, TWIST1, SMARCB1, GPR149, KDR, PTEN, POU4F2, CEP89, SPEM1, RAB13, IFNE,
GNRH2, CTNNBIP1, COPRS, SMARCA4, ECE2, INSIG1, TNNI3, NPR3, MAP1S, STIL, ZSWIM9, NFE2L1, KRT75, H1-6, FZD8, PTPRZ1, ADGRB1, L3MBTL1, PTCH1, ZBTB32, SFTPD, DCC, ADGRV1, ARX, POLG,
RAB14, IFT38, CEBPA, ERBB4, BPGM, GSN, ADAM10, BCL9, ROBO2, HPRT1, WNT4, ANKRD1, PRM2, CLCN2, TEKT3, HTR2A, STAT5B, GPSM1, UNCX, ANO1, STAR, ASF1A, SPRY3, SLIT3, MACIR,
CAT, EGF, LBH, MAB21L2, NANOS2, HMGCR, BMP1, HMGCL, ISL1, VSIR, SOAT1, HERC1, DMC1, PRMT2, SHB, CHEK1, ZP3, TMEM204, POU6F2, JAK1, TBXT, OTX2, LGR4, XBP1, MFAP5,
MEI1, AHSP, UPK1A, CCL17, SPEG, NR3C1, AMFR, LST1, PAFAH1B1, ROR2, RPS6KB1, DBX1, B4GALT1, MSH4, CIC, COBL, PKLR, NUMA1, LRP8, ASZ1, MMRN2, DHH, PPAT, APBB1, STX2,
TCF3, CHD5, PTF1A, INTU, HSBP1, PTPRS, TBX2, RBM19, FOXA2, LIMK1, GJB2, ULK3, HRH3, RAB26, EBF3, UMOD, GTPBP4, BBS9, FPGS, SETD2, HBZ, ZAR1, RFNG, VCAN, CRLF1,
GDNF, HAP1, BMP3, THOC6, ROGDI, FGF20, BRK1, DNAI2, SDC1, CCDC40, CD40LG, SERPINH1, GJC1, TOP2A, GNB4, PKP1, FGF7, SPATA31A5, AHI1, LRMDA, GLI1, NXF5, COL19A1, MAPK3, GLRB,
JHY, NEXN, SPAG9, HOOK3, FUT8, CD9, KPLCE, GRM6, HOXA10, NDRG4, DEAF1, TMPRSS6, IGF2BP2, SPRY4, GSC2, WDR48, PHF14, TRIM3, DMRTA1, MSTN, ZNF683, EDA, HEYL, COL17A1, SULT1B1,
MED1, POU3F3, SDF4, UNC45B, ERCC2, ELF2, ZDHHC21, RERE, ILK, KRT25, SS18, NME7, ANKRD11, PPHLN1, ZNF423, PSMC4, LIN7C, INSL3, MSH2, LRRC10, NEUROD2, CDC73, MYLK2, ANGPTL6, PLOD3,
TULP3, FRG1, DYRK1B, PCDHAC1, NGFR, ATXN10, MAP2, USP9X, ANGPTL4, PHLDA3, DCLRE1C, CSF3R, LTA, NRAS, BARHL1, TFF1, CTSV, IRF1, CXCR3, EPN2, KAT8, AGTPBP1, CTNNB1, GCM1, PACSIN2,
IL6, RAB1A, RRM2B, CYTL1, TBX22, MYL3, PTH1R, FAT4, NPY2R, TMEM100, COL8A1, NBEAL2, RTL1, SERP1, CPT1A, MARVELD2, DDX25, IGFBP1, DNAH5, ATRN, AFG2A, BRDT, DCTN1, CFAP263, LTBP3,
MADCAM1, BPNT1, RDH13, NEDD8, LZTS2, TSHZ1, PRDX3, LCE2C, ST6GAL2, FN1, ST14, KRT16, ADAM19, COL9A2, ATP6AP2, EIF2B5, TGM5, HOXB9, NRG3, HOXD12, SMAD3, NTF3, FGF11, INSRR, BMP8A,
SPATA6, ARL3, KDF1, ACHE, CDX4, SLC6A11, SH3GL2, SLC39A5, NME1, TCF7, SEMA3G, IFNW1, QARS, BCL9L, RREB1, PML, RILPL2, GNRHR, CRYGC, DNAAF4, CTR9, CCNG1, PTPN6, FOXD4L1, DCHS1,
ANKRD33, P2RX7, PIWIL4, AEBP1, SRRT, DACH1, UNC119B, MC1R, TGIF1, HPS4, IRX5, TBX20, MMP20, IQUB, RCAN1, PLAGL2, KRT19, VPS72, SH2D2A, MORC1, PAPSS1, YWHAE, GSC, PCDHA1, SNAI1,
FOXJ2, PLCD3, DLK1, ARL13B, USP2, TRPC5, BDH1, SSBP1, PHOSPHO1, COL1A2, TAL2, XRCC6, MT1G, SEMA3D, IST1, TSSK4, NR4A3, RPL22, DNAAF11, COLEC11, MAP2K4, ADD2, NPHS2, CNP, ETV7,
LIPA, ETS1, TESMIN, MBD3, NFIC, EXOC6, RPN2, CNTF, BAG3, MAS1, LAMA2, SPANXB1, PAFAH1B3, DNM2, STXBP3, CASP6, RIPOR2, EGLN1, FOXH1, PCDHB6, TMED2, ANTXR1, NKX1-2, CPE, RHOJ,
ITGAM, EIF4EBP1, IFNA5, BLOC1S5, NEFL, FGF12, GSX2, TCF7L1, MECOM, NKX2-2, HORMAD1, EFNB2, TFIP11, CRIP2, KIF26B, VDAC1, PCSK2, NAA15, BBS10, LEO1, GATA2, F11R, UNC13A, TNFRSF1B, SIX2,
LRP1, SOX14, NRTN, SRR, FOXO4, HOXA13, PRKCA, TFRC, MYLK3, HMGA2, SHC3, PAX7, PLA2G2A, SPTBN4, LRTOMT, FOXD4L6, ARF4, LCE1B, NR2E3, CSPG4, CCDC85B, WNT5A, ABL1, FGF19, BRME1,
BMP4, DIP2A, EFNB3, FRAT1, USP1, PARP1, PSMC3, DONSON, WDTC1, NTN3, TYRO3, ADAMTS4, CAMK4, TBX10, SIRT1, CISD2, LEFTY1, KMT5B, ESR2, UCP3, BAIAP2, FZD2, BIRC2, SFRP1, NFASC,
TSC2, TFAP2C, ACTC1, GDF15, DCT, MGAT1, EGFR, IL12B, PLK4, CEND1, TRIM10, SHROOM4, SH3PXD2B, ZMYM3, NPPC, SATB2, TBPL2, MRAP, HEXIM1, NOX4, ENO3, GRHL2, CTNNA1, BMP7, PALS1,
AURKA, FKBP6, LCE1A, ADAR, SERPINE2, LOC100653061, CATSPERZ, IGSF3, SPATA20, HSP90AB1, CEP131, MMP8, RXFP2, FEM1B, MLLT3, NELFA, ANXA2, HOXA6, AMELX, ZNF784, TNP2, RBBP8, SHC4, STAC3, CNTN4,
KEL, ADGRG1, INSIG2, SLITRK1, ANKRD17, SLC4A5, TP53INP2, GCM2, PRPSAP2, SLC7A6OS, TGFA, CHL1, PHOX2A, KRT6A, CD63, SMAD1, WRN, DOK4, HBEGF, DAZL, CX3CL1, AFDN, CRP, PGR, A2M,
MAP3K4, CSRP2, MTMR2, DDIAS, HES1, TGFB2, ID2, TOPORS, KDM1A, SCML1, SEPTIN4, THRA, GNAT1, PLXNA4, BARX1, MARF1, ICAM1, ADH5, IFNG, GREM2, RELN, DPYSL4, KCNE2, KCNH1, B9D2,
MED17, CEP250, ANK2, RYR2, PCDH18, DUSP1, RLIG1, MBP, LCE3B, CNTFR, NDUFS6, FBN1, FJX1, FERMT2, PLAG1, SLC23A1, RAC1, NAIP, RPS14, KIF7, ITGAV, BCAS3, SVIL, TCF25, SMURF1,
MYT1L, CRISPLD2, SRPX2, TSLIG2, SPAST, SMYD1, ZFAND5, E2F1, ANKH, ATP8B1, UBE2Q1, WNT16, NTN1, WWTR1, SCRG1, GTF3C5, ELK1, CXCL17, TNFSF10, CD34, AMELY, HPS1, CHRM3, ZNF148, ZPR1,
UBTFL1, LGALS1, EPHB2, POLR2A, GDF2, TSPAN2, CSGALNACT1, ADAMTS16, TFCP2L1, TUBD1, TNFSF8, P2RX5, ARNT, BMAL1, NME5, RPS6KA3, DNAI4, ZEB2, LHX9, EFNA1, KLHL41, BATF2, NRG2, NR1H4, FBXW8,
ACD, HSD17B2, WAS, NELL1, TCTN3, FLI1, ANPEP, IFNA7, MTR, TRPC4, BSG, ABLIM3, USH1G, VPS4A, SMYD3, HAPLN1, NFATC1, FNBP1L, RNF8, NUS1, CACNA1H, KRT84, SCARF1, FGF16, LYL1,
FAM20A, MAP6, SCUBE1, FLOT1, GPR183, CIAPIN1, CCDC39, SYNGAP1, KDM5A, ECRG4, MAPKAPK5, FOXD2, VGLL2, HIP1, ZFHX3, RTTN, POPDC2, USP42, STATH, AKIRIN2, SLC1A3, ATM, HTN1, HUS1, CCHCR1,
IRF2BPL, ID3, KIT, RXRB, INA, SPIN1, CST6, FLT3, CCNB2, TBX5, UGT1A1, LRRK2, MYMK, PAX5, SMPD3, ARSL, RAG1, SYNCRIP, CDON, TRPS1, QDPR, PREX1, RAP2B, SCAP, NFIB,
PBX3, HCCS, CCKAR, TGFBR3, NR5A2, FER, ATP11C, BIK, CSRP3, KCNJ10, MED31, ABR, IQGAP1, TJP2, RASIP1, EYA1, CBFB, KRTDAP, CCIN, ARRDC3, CEACAM1, FEV, PCDHA2, FOXJ1, HIPK1,
RXRG, MAMLD1, SPRY1, MYT1, EN2, SNX2, CNOT1, KRT12, RDH10, ONECUT1, PRDM1, CATSPERG, MAP1B, HINFP, CIB1, BBS4, PTPRJ, ADM2, ANK3, CDC25B, PLD4, SSTR4, TBX4, COL13A1, SLC7A5,
ABI1, HSF4, RFX4, DUSP2, SSTR1, TFAP2D, MYCBPAP, CASP8, RAF1, ZNF7, ATP2B2, CLEC3B, EXT1, SPRED3, TWSG1, RC3H2, VASP, LCE2B, NR2C2, ABCB5, MOV10L1, CYP1A1, ACTL6B, PICALM, SIK3,
BEX1, CD86, PLEKHB1, FOXN2, BBX, LAMA1, ACTL8, ODF2, GMNN, MSC, CADM1, PHLDA1, MPZL2, DDR1, OXT, KAZN, FLT3LG, TNN, DAAM2, SALL4, CSTA, TIAL1, PAXBP1, PAFAH1B2, LCE3A,
PPDPF, NKX2-5, CAV1, VEZT, GAS1, NKX3-2, FADD, WFS1, TCF21, CXCR4, RPGRIP1L, MRTFA, CACNA2D2, PREX2, NR0B1, BAZ1B, HELT, TMEM176B, SRGN, PSEN2, PLAGL1, HES5, PRTN3, ARID4B, POSTN,
PAK1IP1, RSL1D1, LEMD3, TUFT1, PRSS56, TET1, TRIM15, RECQL4, RAB10, ACSBG2, GDPD5, GLI2, EDF1, RARB, DBNL, ADRA1B, DMTN, ID4, RAB8B, FES, ATP6V1B1, CEP120, ASPH, FEZ1, SNAI2,
NFE2, NSD2, RBM38, SSBP3, ANK1, TMF1, NFKB2, GJB5, PPP3CB, COL9A3, SF3B1, CCDC85C, PBX1, MED27, ELF4, TRAPPC2, XIRP1, SIGMAR1, TNFRSF19, CYP19A1, POU2F2, TRIM28, CASR, CRIPTO, ZBTB40,
CDC42, HOXB3, PSAP, ATP8A2, DLG3, PFDN1, RHOB, ZIC3, WNT11, NKAP, SMC5, HEATR9, RIF1, PLS3, MAML1, CLEC1B, RO60, DLL4, PCYT1B, TH, KRT31, NPHP4, XIRP2, MXD1, CNFN,
PCDH8, KRT83, CMTM7, TNNI1, RITA1, SEMA3A, IFNA8, VCAM1, TENM4, CATSPERD, CPLX2, LCE4A, CXCL14, CHRNB2, CHST2, SEC23IP, ATIC, MACROD2, HTRA2, SIN3B, MYCN, POU2F3, ZNF45, ZHX2, ASAP1,
KRT14, APBA3, SRMS, MYOG, PRKCG, KRT8, APOA5, SCG2, KIF26A, EMP1, HPCAL4, PDE6A, PKDCC, MEPE, IFNA10, GLRX5, MDGA2, MAEA, ZFYVE19, RBBP7, TRIP12, MT3, CYP46A1, ESS2, ARMC6,
WNT5B, SLC27A4, MMP21, SYNE4, ST8SIA4, ERRFI1, NES, RAD1, SPATA31A6, CFTR, APLNR, SP7, UFL1, NLGN3, ARHGAP5, PACSIN1, ARID1A, PIR, RPL38, BICD1, GFRA2, KDM2B, DAZAP1, FLOT2, LIMD1,
ITGB1BP1, TTC8, XRCC4, SOCS2, TEAD2, CHRNA9, FABP7, YIPF3, KIF3A, MAP3K20, GAL, ARHGEF2, STC2, KIAA1217, NEUROG1, DAPK3, JAK3, KRIT1, NKX2-6, SLC6A3, HTR2B, BPTF, CDH1, SH2B2, LRIG2,
GCNT3, RPA1, ATL1, CLC, SATB1, NEUROD4, ABT1, BCL10, ITGA11, CSF3, MYOCD, CSF1, OVOL1, ITGA3, UMODL1, POC1B, SLITRK5, CDSN, BIN1, BOLL, GSDME, FGR, KIFBP, RADIL, PRKN,
PLG, PRDX1, ECT2, LDB2, CDH15, PRKAR1A, NDN, MAPT, UBB, KIF16B, SUDS3, EXTL1, MFAP2, GDF5, TRIP13, DSG4, PKD1L1, HRG, MESD, FOXR1, LRP5, GMFB, PTTG1IP, TSSK6, RAB25,
COL4A2, LGI4, CR2, ANGPTL3, RBBP6, BRSK1, KRT10, CRYAB, TFAP2E, KERA, KIF3B, EPHA7, FLII, BLM, MYOC, ADAM23, SMPD1, CENPU, FRZB, CHRNA10, GPC4, CDX1, DSP, TTBK2, ZNF335,
CCN2, UPF2, CES1, DNASE1L2, YWHAH, KLHL40, MYOF, ENAM, FUT9, TNS2, TYMS, FBXW7, TSPAN12, EZH2, LEP, CEP162, ECSCR, HIPK2, MAPKAP1, PLN, METTL14, GNRH1, IL18R1, THSD1, TMEM107,
SPINT1, HUNK, FGF18, TRPC6, MED15, AVPR2, GBX2, CUL1, MAFB, DSC3, ITGA5, NID1, SPMAP2, DVL1, GNPTAB, RICTOR, THPO, CCDC66, KLF3, TLR5, PDGFRB, C1GALT1C1, HIVEP3, PTHLH, DDC
